Cell type: Malignant cell, Bile duct, Cholangiocarcinoma
Species: Homo sapiens
Database: CellMarker 2.0
Cell Ontology: CL:0001064
Papers: PNOC Expressed by B Cells in Cholangiocarcinoma Was Survival Related and LAIR2 Could Be a T Cell Exhaustion Biomarker in Tumor Microenvironment: Characterization of Immune Microenvironment Combining Single-Cell and Bulk Sequencing Technology. Frontiers in immunology 2021 (PMID 33841428)
Tissue: Bile duct
Condition: Cholangiocarcinoma

Marker genes (4):
- FXYD2 (FXYD domain containing ion transport regulator 2): experiment (PMID 33841428)
- KRT19 (keratin 19): experiment (PMID 33841428)
- CD14 (CD14 molecule): experiment (PMID 33841428)
- CD3D (CD3 delta subunit of T-cell receptor complex): experiment (PMID 33841428)
